Organism: Rattus norvegicus
Source: NCI-Nature Pathway Interaction Database, Enrichment Map gene sets
Note: members projected from human orthologs

Genes (45):
Ripk1 Tnfrsf1a Rb1 Sphk2 Traf2 Prkcd Egf Bad Pawr Map3k1 Mapk8 Igf1 Map2k4 Ctsd Myc Cycs Casp8 Asah1 Akt1 Eif2ak2 Tnf Madd Nsmaf Aifm1 Raf1
Smpd3 Bcl2 Birc3 Eif2a Map2k2 Prkra Bid Mapk1 Fadd Pdgfa Rela Bax Prkcz Nfkbia Map2k1 Cradd Nfkb1 Smpd1 Mapk3 Bag4

Pathway: Ceramide signaling pathway
